mosaic variegated aneuploidy syndrome
Homo sapiens, GenCC gene-disease validity submissions

Identifier: MONDO:0000141

Genes (5):
- BUB1 (BUB1 mitotic checkpoint serine/threonine kinase): supportive (autosomal dominant, Orphanet) PMID:23747338
- TRIP13 (thyroid hormone receptor interactor 13): supportive (autosomal dominant, Orphanet) PMID:28553959
- CEP57 (centrosomal protein 57): supportive (autosomal dominant, Orphanet) PMID:21552266 PMID:24259107
- BUB3 (BUB3 mitotic checkpoint protein): supportive (autosomal dominant, Orphanet) PMID:23747338
- BUB1B (BUB1 mitotic checkpoint serine/threonine kinase B): supportive (autosomal dominant, Orphanet) PMID:15475955
